lupus nephritis; nephritis sle
Homo sapiens, Harmonizome dataset GAD Gene-Disease Associations

disease cluster belonging to disease group immune (Genetic Association Database)

Set type: disease
Association: gene-disease associations curated from genetic association studies
Measurement: genetic association by data aggregation from genome-wide association and other genetic association studies

Genes (11):
- IL10 (interleukin 10)
- IRF5 (interferon regulatory factor 5)
- CYP2C19 (cytochrome P450 family 2 subfamily C member 19)
- AGT (angiotensinogen)
- AGTR1 (angiotensin II receptor type 1)
- FCGR3B (Fc gamma receptor IIIb)
- TLR9 (toll like receptor 9)
- ACE (angiotensin I converting enzyme)
- ESR1 (estrogen receptor 1)
- CCL2 (C-C motif chemokine ligand 2)
- KLK1 (kallikrein 1)
